Organism: Homo sapiens
Source: PTMsigDB
Category: NetPath pathway sites

Proteins with sites that go up (115):
- STAM2 (signal transducing adaptor molecule 2): Y371 up
- FER (FER tyrosine kinase): Y714 up
- ATF2 (activating transcription factor 2): T71 up
- ACTA1 (actin alpha 1, skeletal muscle): Y93 up
- PLCG1 (phospholipase C gamma 1): Y771 up; Y775 up; Y783 up
- DIAPH1 (diaphanous related formin 1): Y424 up
- ENO2 (enolase 2): Y44 up
- DYRK1B (dual specificity tyrosine phosphorylation regulated kinase 1B): Y273 up
- ACTR10 (actin related protein 10): Y4 up
- LAX1 (lymphocyte transmembrane adaptor 1): Y93 up
- UBASH3B (ubiquitin associated and SH3 domain containing B): Y19 up
- ADA (adenosine deaminase): Y348 up
- TRIM25 (tripartite motif containing 25): Y278 up
- ADAM9 (ADAM metallopeptidase domain 9): Y769 up
- DDX49 (DEAD-box helicase 49): Y223 up
- ATP1A3 (ATPase Na+/K+ transporting subunit alpha 3): Y548 up; Y549 up
- AHCY (adenosylhomocysteinase): Y193 up
- SIT1 (signaling threshold regulating transmembrane adaptor 1): Y148 up; Y169 up; Y90 up; Y95 up
- TUBB (tubulin beta class I): Y340 up; Y50 up
- EIF3M (eukaryotic translation initiation factor 3 subunit M): Y351 up
- CYFIP1 (cytoplasmic FMR1 interacting protein 1): Y108 up
- CDK1 (cyclin dependent kinase 1): T14 up; Y15 up; Y19 up
- PRP4K (pre-mRNA processing factor kinase PRP4K): Y849 up
- ATP1A1 (ATPase Na+/K+ transporting subunit alpha 1): Y260 up
- G6PD (glucose-6-phosphate dehydrogenase): Y533 up
- DDX3X (DEAD-box helicase 3 X-linked): Y283 up
- GAB2 (GRB2 associated binding protein 2): Y266 up; Y614 up
- RAN (RAN, member RAS oncogene family): Y147 up
- CREB1 (cAMP responsive element binding protein 1): S133 up
- CD3G (CD3 gamma subunit of T-cell receptor complex): Y160 up
- AKT1 (AKT serine/threonine kinase 1): S473 up
- ZNF404 (zinc finger protein 404): Y312 up
- MTMR10 (myotubularin related protein 10): Y708 up
- LDHB (lactate dehydrogenase B): Y240 up
- PLCG2 (phospholipase C gamma 2): Y753 up
- PGAM1 (phosphoglycerate mutase 1): Y26 up
- MAPK8 (mitogen-activated protein kinase 8): T183 up
- CD3D (CD3 delta subunit of T-cell receptor complex): Y149 up; Y160 up
- PTPN11 (protein tyrosine phosphatase non-receptor type 11): Y62 up
- CD84 (CD84 molecule): Y279 up
- TEC (tec protein tyrosine kinase): Y519 up
- TSG101 (tumor susceptibility 101): Y390 up
- PECAM1 (platelet and endothelial cell adhesion molecule 1): Y713 up
- LNPEP (leucyl and cystinyl aminopeptidase): Y70 up
- RELA (RELA proto-oncogene, NF-kB subunit): S536 up
- HSP90AB1 (heat shock protein 90 alpha family class B member 1): Y484 up
- ZDHHC17 (zDHHC palmitoyltransferase 17): Y70 up
- ACBD6 (acyl-CoA binding domain containing 6): Y69 up
- DOK2 (docking protein 2): Y299 up
- MAPK11 (mitogen-activated protein kinase 11): T180 up; Y182 up
- PRKCD (protein kinase C delta): T507 up; Y313 up
- ACLY (ATP citrate lyase): Y682 up
- SNRNP70 (small nuclear ribonucleoprotein U1 subunit 70): Y126 up
- CASKIN2 (CASK interacting protein 2): Y253 up; Y384 up
- PTTG1IP (PTTG1 interacting protein): Y174 up
- HNRNPH3 (heterogeneous nuclear ribonucleoprotein H3): Y296 up
- PGM1 (phosphoglucomutase 1): Y353 up
- MPZL1 (myelin protein zero like 1): Y263 up
- PARD3 (par-3 family cell polarity regulator): Y489 up; Y719 up
- DUSP3 (dual specificity phosphatase 3): Y138 up
- PAG1 (phosphoprotein membrane anchor with glycosphingolipid microdomains 1): S353 up; Y227 up; Y359 up; Y417 up
- SDCBP (syndecan binding protein): Y56 up
- CCT8 (chaperonin containing TCP1 subunit 8): Y30 up
- GSK3B (glycogen synthase kinase 3 beta): S219 up; Y216 up
- ELMO1 (engulfment and cell motility 1): Y724 up
- DEF6 (DEF6 guanine nucleotide exchange factor): Y144 up
- CD5 (CD5 molecule): Y453 up
- PKP4 (plakophilin 4): Y372 up; Y415 up
- CBL (Cbl proto-oncogene): S667 up; S669 up; Y674 up
- PTPRA (protein tyrosine phosphatase receptor type A): Y798 up
- BDH1 (3-hydroxybutyrate dehydrogenase 1): Y248 up
- MAPK14 (mitogen-activated protein kinase 14): T180 up; Y182 up
- DNAJB1 (DnaJ heat shock protein family (Hsp40) member B1): Y176 up
- STAT5A (signal transducer and activator of transcription 5A): Y694 up
- VAV3 (vav guanine nucleotide exchange factor 3): Y173 up
- WAS (WASP actin nucleation promoting factor): Y291 up
- GDI2 (GDP dissociation inhibitor 2): Y203 up
- STAT4 (signal transducer and activator of transcription 4): S721 up
- MSL2 (MSL complex subunit 2): Y20 up
- CGN (cingulin): Y105 up
- RPS6KA5 (ribosomal protein S6 kinase A5): T581 up
- TXK (TXK tyrosine kinase): Y420 up
- ARHGEF2 (Rho/Rac guanine nucleotide exchange factor 2): Y894 up
- STAT1 (signal transducer and activator of transcription 1): S727 up
- ZAP70 (zeta chain of T cell receptor associated protein kinase 70): S491 up; Y248 up; Y292 up; Y474 up; Y492 up; Y493 up
- SKAP1 (src kinase associated phosphoprotein 1): Y142 up
- LCP2 (lymphocyte cytosolic protein 2): S376 up; Y113 up; Y128 up
- CD247 (CD247 molecule): Y111 up; Y123 up; Y142 up; Y153 up; Y72 up; Y83 up
- LCK (LCK proto-oncogene, Src family tyrosine kinase): Y192 up; Y505 up
- GOLGA5 (golgin A5): Y54 up
- CD82 (CD82 molecule): Y261 up
- CD7 (CD7 molecule): Y222 up
- ITSN2 (intersectin 2): Y553 up; Y968 up
- DOK1 (docking protein 1): Y409 up
- TFRC (transferrin receptor): Y20 up
- EPHA3 (EPH receptor A3): Y779 up
- CD3E (CD3 epsilon subunit of T-cell receptor complex): Y188 up; Y199 up
- SHC1 (SHC adaptor protein 1): Y349 up; Y350 up; Y428 up
- DPYSL2 (dihydropyrimidinase like 2): Y499 up
- ELP3 (elongator acetyltransferase complex subunit 3): Y329 up
- LY9 (lymphocyte antigen 9): Y626 up
- DGKA (diacylglycerol kinase alpha): Y335 up
- DYRK1A (dual specificity tyrosine phosphorylation regulated kinase 1A): Y145 up
- PIK3AP1 (phosphoinositide-3-kinase adaptor protein 1): Y694 up
- ITK (IL2 inducible T cell kinase): Y512 up
- STK4 (serine/threonine kinase 4): Y433 up
- CRKL (CRK like proto-oncogene, adaptor protein): Y251 up
- HGS (hepatocyte growth factor-regulated tyrosine kinase substrate): Y216 up
- MAPK7 (mitogen-activated protein kinase 7): T219 up; Y221 up
- TUBA1A (tubulin alpha 1a): Y224 up; Y272 up
- ANXA11 (annexin A11): Y279 up
- PHLDB3 (pleckstrin homology like domain family B member 3): Y437 up
- PIK3C2B (phosphatidylinositol-4-phosphate 3-kinase catalytic subunit type 2 beta): Y228 up
- CLTC (clathrin heavy chain): Y634 up; Y899 up
- WDR1 (WD repeat domain 1): Y238 up

Proteins with sites that go down (2):
- MAPK3 (mitogen-activated protein kinase 3): T202 down; Y204 down
- DAPK1 (death associated protein kinase 1): S308 down

Proteins with sites that go both ways (2):
- FYN (FYN proto-oncogene, Src family tyrosine kinase): Y420 up; Y440 up; Y531 down
- RAF1 (Raf-1 proto-oncogene, serine/threonine kinase): S259 down; Y340 up; Y341 up

Signature: PROLACTIN PATHWAY
